Organism: Mus musculus
Source: MSigDB 2026.2.Mm, GO molecular function

Members (328):
Lrrk2, Rraga, Rasd2, Ralb, Rhobtb1, Septin1, Rhou, Arl4c, Cdc42, Rab1a, Gem, Gna15, Ran, Tsr1, Gbp5, Tubb2a, Drg2, Rasl11b, Rhobtb3, Arf6, Rab8a, Rap1a, Septin11, Dnm1, Rab24,
Septin3, Adrb3, Rab42, Gnb3, Gpn2, Rab34, Eif2s3x, Gbp3, Rab14, Gnas, 9930111J21Rik1, Rheb, Rragc, Dnm2, Arl10, Agap1, Rab20, Gpn1, Tubb4a, Rhot1, Rab15, Eras, Mtg2, Gbp10, Rasl10b,
Arl4a, Dnajc27, Abca4, Arl8a, Gna14, Rnf112, Arl2, Rab28, Ift22, Gbp8, Rab7b, Rab22a, Mfn2, Abce1, Rac3, Gimap4, Rhog, Rab33a, Gnb1, Mtif2, Rab12, Gspt2, Eef1a1, Tgtp2, Rac2,
Gnaz, Gbp7, Rab27b, Arhgdib, Tubb3, Rab6b, Gnai2, Mmaa, Mtg1, Eif5b, Gnai1, Tubal3, Gnao1, Ift27, Rhoa, Arl9, Gna12, Agap2, Gpn3, Arhgap35, Rap1b, Rab44, Gngt2, Sar1b, Rasl2-9,
Gng4, Septin2, Rab27a, Entpd4, Nkiras2, Septin8, Tubb6, Cracr2a, Rab31, Rab35, Tuba4a, Gtpbp8, Rhebl1, Gbp9, Srp54c, Tufm, Entpd2, Rab2a, Rab38, Eef2, Tgtp1, Gngt1, Trim23, Septin10, Gtpbp1,
Rras2, Gnal, Rab8b, Gng10, Gnat3, Arl4d, Rhobtb2, Arf5, Rab9, Rap2a, Tubb5, Rrad, Mfn1, Rhot2, Rap2c, Gng7, Rab5a, Kras, Rab4a, Gng3, Anxa7, Gng8, Rab43, Arl5b, Gimap9,
Gng11, Opa1, Gnaq, Ntpcr, Arl13b, Gna13, Rab10, Mmut, Cplane2, Rac1, Gm266, Arl6, Rala, Rem1, Rit2, Gng5, Gm5431, Rap2b, Arl3, Septin9, Irgm2, Rab5c, Septin5, Rragd, Srpra,
Arl15, Rnd1, Gch1, Ddx3x, Rhov, Rnd3, Arl5c, Rab25, Iigp1, Dnm1l, Rasef, Dnm3, Nlrp10, Gimap1, Gnl1, Arfrp1, Tuba1b, Nuggc, Tubb2b, Rab1b, Gfm1, Rab3d, Rabl3, Rem2, Gng5c,
Arf4, Tuba1c, Rhoh, Rab3c, Srp54a, Arl14, Gbp6, Rab9b, Rras, Gm12185, Rhoc, 1700009N14Rik, Rab11b, Zng1, Rab3a, Eif2s3y, Rab17, Arf2, Eef1a2, Septin6, Rab11a, Agap3, Gtpbp3, Rhof, Rab7,
Rab40c, Entpd3, Nras, Adss1, Gm4841, Entpd1, Gimap8, Rab29, Rasd1, Rab36, Atl1, Rab13, Irgm1, Rnd2, Gtpbp10, Gbp2b, Rab21, Rab33b, Arf3, Rasl11a, Rasl10a, Rab19, Rab4b, Gng2, Tubb4b,
Gtpbp2, Eftud2, Guf1, Gspt1, Gimap3, Entpd7, Arl11, Nkiras1, Hbs1l, Rabl2, Rab39b, Sar1a, Arf1, Gna11, Lsg1, Gng12, Rab6a, Rabl6, Septin12, Rab26, Gnb2, Drg1, Rab5b, Gbp2, Arl8b,
4930544G11Rik, Rab32, Septin4, Gnat2, Efl1, Rab30, Septin7, Rab39, Rit1, Tubb1, Irgc, Gbp4, Diras2, Dap3, Diras1, Rasl12, Rhob, Rergl, Tppp, Tuba8, Gfm2, Gnat1, Rhoq, Atl3, Gnb4,
Mras, Hras, Gimap5, Arl1, Rhoj, Igtp, Arl13a, Rab23, Rragb, Tbcc, Septin14, Atl2, F830016B08Rik, Gimap7, Rhod, Rab3b, Rab2b, Rerg, Arl16, Rab37, Eefsec, Gnai3, Rab40b, Rab18, Gimap6,
Gtpbp4, Arl5a, Gimd1

Gene set: GOMF_GTPASE_ACTIVITY
GTPase activity
Exact source: GO:0003924
